Organism: Macaca mulatta
Source: Gene Ontology annotations
Aspect: biological process
Evidence codes: IEA electronic annotation

Genes annotated directly (2):
- MDFI (MyoD family inhibitor): involved in, IEA
- RIT2 (Ras like without CAAX 2): involved in, IEA

Further genes annotated to more specific terms (37):
AKT1, ANK3, ARL2, ARL2BP, BARD1, BBS4, CCDC88A, COG7, ERLEC1, FAM76B, GOLPH3, HK1, HK2, HNRNPU, HSPA5, INSIG1, INSIG2, KDELR1, KDELR2, KDELR3, OS9, PARK7, PGR, PINK1, RANGAP1,
RER1, SORL1, SP100, SRGN, SUN1, SUN2, SUPT7L, SYNE1, TAF3, TAF8, TOPORS, TSPO

GO term: maintenance of protein location in cell
Any process in which a protein is maintained in a specific location within, or in the membrane of, a cell, and is prevented from moving elsewhere.
Identifier: GO:0032507
Parent terms: is a maintenance of protein location; is a maintenance of location in cell
Child terms with annotated genes: maintenance of protein location in mast cell secretory granule (1); maintenance of protein location in T cell secretory granule (1); protein retention in Golgi apparatus (3); maintenance of protein localization in organelle (31); maintenance of protein location in membrane (2)
